# CLEBOPRIDE

Organism: Homo sapiens
Source: Probes & Drugs

Targets (26):
- DRD4 (dopamine receptor D4): cellular pActivity 8.49
- ADRA2C (adrenoceptor alpha 2C): biochemical pActivity 5.68
- SLC6A2 (solute carrier family 6 member 2): biochemical pActivity 4.82
- GABRA1 (gamma-aminobutyric acid type A receptor subunit alpha1): biochemical pActivity 6.89
- KCNH2 (potassium voltage-gated channel subfamily H member 2): biochemical pActivity 6.04
- ADRA1A (adrenoceptor alpha 1A): cellular pActivity 4.85
- HTR2A (5-hydroxytryptamine receptor 2A): biochemical pActivity 7.05
- HTR3A (5-hydroxytryptamine receptor 3A): biochemical pActivity 5.07
- CHRNA4 (cholinergic receptor nicotinic alpha 4 subunit): biochemical pActivity 4.62
- ADRA2A (adrenoceptor alpha 2A): biochemical pActivity 6.22
- SLC6A3 (solute carrier family 6 member 3): biochemical pActivity 4.66
- CYP2D6 (cytochrome P450 family 2 subfamily D member 6 (gene/pseudogene)): biochemical pActivity 7.9
- CYP1A2 (cytochrome P450 family 1 subfamily A member 2): biochemical pActivity 4.9
- CYP3A4 (cytochrome P450 family 3 subfamily A member 4): biochemical pActivity 5.5
- DRD2 (dopamine receptor D2): inhibitor, antagonist; biochemical pActivity 8.0; cellular pActivity 7.84; drug target
- HTR2B (5-hydroxytryptamine receptor 2B): biochemical pActivity 7.05
- PDE4D (phosphodiesterase 4D): biochemical pActivity 5.54
- HTR4 (5-hydroxytryptamine receptor 4): agonist; biochemical pActivity 7.27; drug target
- OPRK1 (opioid receptor kappa 1): biochemical pActivity 4.66
- ADRA2B (adrenoceptor alpha 2B): biochemical pActivity 4.75
- PTGS1 (prostaglandin-endoperoxide synthase 1): biochemical pActivity 4.85
- ACHE (acetylcholinesterase (Yt blood group)): inhibitor; biochemical pActivity 6.05
- PDE3A (phosphodiesterase 3A): biochemical pActivity 5.11
- HTR2C (5-hydroxytryptamine receptor 2C): biochemical pActivity 7.05
- DRD3 (dopamine receptor D3): biochemical pActivity 8.02; cellular pActivity 7.38
- DRD1 (dopamine receptor D1): biochemical pActivity 6.09
